# OCILY3

Organism: Homo sapiens
Source: Harmonizome dataset CCLE Cell Line Gene CNV Profiles
Set type: cell line
Association: gene-cell line associations by copy number variation of gene across cell lines
Measurement: copy number variation by microarray

High copy number (771):
UQCRB, ERVV-1, RHBDF1, TEX26, LANCL3, ERVV-2, SNRNP25, LAT, SPNS1, PPP3CC, ZCCHC14, WDR64, SNX29P2, LHFPL3, IRF8, WNK1, PDXDC1, WDR72, SMAD4, SLC66A2, HSBP1L1, TXNL4A, RBFA, KCNG2, WWC3,
PARD6G-AS1, PARD6G, POU4F2, C4orf51, MMAA, LSM6, LINC01095, ZNF827, SLC10A7, MAB21L2, MAP9, NPY2R, TDO2, ASIC5, GUCY1B1, GUCY1A1, LOC339298, MCTP2, CTDP1, MYO1D, FGA, FGG, FGB, LRAT, RBM46,
DCHS2, PCDH10, ANXA2P1, MND1, TRIM2, FHDC1, SFRP2, RNF175, TLR2, TMEM131L, PRSS48, FHIP1A, CTSO, SFMBT1, TIGD4, ARFIP1, TMEM154, MIR3140, PCDH18, DUX4L7, PABPC4L, GATB, BANK1, ADNP2, TTC29,
MIR548T, ABCE1, ANAPC10, OTUD4, PLRG1, EIPR1, MIR3688-1, MIR3688-2, FNIP2, RAPGEF2, SPMIP2, PTPRG, SCOC, CLGN, SCOC-AS1, TBC1D9, RAB33B, SETD7, TLL1, MGST2, SNORD73A, SH3D19, MIR4453HG, MIR4453, RIT2,
SPOCK3, SMIM21, SMAD1, KC6, FBXW7, IL15, EDNRA, TMEM184C, SLC7A11, RNU6-34P, RNU6-33P, LINC00499, LINC00305, SERPINB8, SERPINB2, HMSD, LOC400654, SERPINB10, GASK1B, LOC340017, C4orf46, ETFDH, PPID, TMEM144, LOC284294,
PTGR3, TSHZ1, SYT4, C18orf63, TIMM21, FBXO15, PIK3C3, MIR4799, LOC100131655, LINC00908, NOCT, ELMOD2, UCP1, ZNF516, MGARP, NDUFC1, NAA15, ZCWPW2, SALL3, RPS3A, LOC400655, ASTN2, DIPK1C, FLT3, NFATC1,
ELF2, HHIP, HHIP-AS1, FAM218A, TMEM192, TRIM60, TRIM61, SMIM31, MIR578, GK3, MSMO1, DCLK2, LOC100505817, SGCZ, CYB5A, CBLN2, LINC00616, LOC100505776, SLC7A11-AS1, GGNBP2, GRIA2, GUSBP5, SMARCA5, FREM3, MIR122,
MIR3591, PRMT9, LOC100505549, LINC01630, GALR1, ZNF236, NOAZFP, RNF150, MAML3, ATP9B, GYPB, MBP, ZNF407-AS1, CNDP1, CNDP2, ZNF407, APELA, DCC, TKTL2, NPY5R, NPY1R, TMA16, ANXA10, DDX60L, CD226,
SOCS6, RTTN, TMX3, GYPE, MEX3C, BOK-AS1, USP38, RXFP1, BOD1L2, NARS1, ONECUT2, FECH, ST8SIA3, LINC-ROR, GLRB, ARHGAP10, ALPK2, ZNF532, SERPINB7, OACYLP, LOC100505474, MYO5B, ZBTB7C, RPL17, SNORD58C,
SNORD58B, SNORD58A, MIR1539, ACAA2, RPL17-C18orf32, C18orf32, SCARNA17, LIPG, MIR4743, MBD1, CXXC1, CFAP53, MIR4320, SKA1, ARK2N, HAUS1, ATP5F1A, ELOA3DP, ELOA2, ELOA3P, ELOA3BP, KATNAL2, PIAS2, HDHD2, IER3IP1,
SMAD2, MAPK4, ARK2C, MRO, ME2, ELAC1, LOXHD1, INPP4B, ANP32CP, NAF1, NEDD4L, MIR4319, DDX60, KLHL2, SETBP1, CPE, SNORA37, C18orf54, STARD6, MBD2, POLI, NETO1, DOK6, TXNL1, PMAIP1,
CDH20, LMAN1, CPLX4, RAX, SERPINB5, RNF152, SERPINB12, SERPINB13, SERPINB4, VPS4B, KDSR, ZCCHC2, CCBE1, TNFRSF11A, PHLPP1, MALT1, MIR5011, DSEL, CCDC68, RAB27B, DYNAP, GRP, SEC11C, MIR4529, TCF4,
SERPINB11, MIR548AV, MIR4744, SMAD7, DYM, CTIF, CCDC102B, GYPA, RELCH, MC4R, LINC00907, TCTN2, WDR7, CDH19, SASH1, LOC642929, TRMT9B, ST8SIA5, SLC14A1, CDH7, GALNTL6, PIGN, ZNF501, ZNF502, KIAA1143,
KIF15, BCL2, SLC14A2, PSTPIP2, LOC643542, MIR564, TMEM42, ZDHHC3, TGM4, SIGLEC15, XCR1, EPG5, CCR1, MARCHF1, CXCR6, LARS2-AS1, LIMD1-AS1, LIMD1, LARS2, PDGFC, SLC6A20, CCR9, CDCP1, EXOSC7, CLEC3B,
RTP3, CCR2, CCR5, CCR3, TMEM158, TOPAZ1, SACM1L, CRLF3, FYCO1, PPP4R1L, LTF, CCRL2, ZNF660, ZNF35, ZNF197, TSHR, LZTFL1, GAB1, LRRC2, MIR138-1, CRIPTO, TMIE, ALS2CL, PRSS50, LOC100132146,
LIN52, MGAT5, ABHD5, MAPK10, ZNF445, TCAIM, SERPINB3, ZKSCAN7, SNRK, ACTR8, SELENOK, CHDH, PTPRT, CCDC88A, SNRK-AS1, RFT1, POLR3K, ANO10, KDM3B, SPATA12, PRKCD, IL17RB, ITIH1, GNL3, SPCS1,
GLT8D1, SNORD19B, SNORD69, SNORD19, NEK4, IQCF4P, IQCF3, TEX264, GRM2, IQCF6, FSTL5, CACNA2D3-AS1, LRTM1, DUSP7, LINC00696, IQCF1, IQCF5, IQCF2, ATP8B1, WNT5A, PDE12, TASOR, DCAF1, MIR4787, MANF,
RBM15B, POMGNT2, SEC22C, SS18L2, CCDC66, VIPR1, GASK1A, HESX1, ASB14, HAND2, HAND2-AS1, HMGB2, ARHGEF3-AS1, SCRG1, SAP30, DENND6A, GLYCTK, MIR135A1, ARF4, IL17RD, CACNA1D, HPGD, MUSTN1, STIMATE-MUSTN1, STIMATE,
ITIH3, ITIH4, BAP1, ESRG, MIR4276, GPR62, PARP3, RRP9, ABHD14B, RPL29, PCBP4, ACY1, ABHD14A, RAD54L2, ADAM29, ABHD14A-ACY1, POC1A, HEMK1, C3orf18, MAPKAPK3, CISH, CYB561D2, NPRL2, ZMYND10, TMEM115,
CEP44, FBXO8, LYZL4, ACYP2, NOTCH2NLA, GALNT7, MIRLET7G, WDR82, APPL1, HIGD1A, ACKR2, CYP8B1, KRABD1, ZNF662, NKTR, IFRD2, HYAL3, NAA80, HYAL1, TUSC2, HYAL2, DNAH1, TWF2, ALAS1, TLR9,
NICN1, TKT, TNNC1, PHF7, NISCH, SEMA3G, TCTA, AMT, GLRA3, PBRM1, APEH, MST1, DAG1, USP19, QARS, IMPDH2, NDUFAF3, MIR191, MIR425, DALRD3, WDR6, KLRC3, P4HTM, QRICH1, CACNA2D2,
ZBTB47, MST1R, MON1A, LOC401134, CCDC13-AS1, KLHL40, CCDC13, HHATL, ERC2-IT1, CDHR4, AMIGO3, RNF123, GMPPB, RBM5-AS1, INKA1, MIR5193, SIGLEC16, IP6K1, CCK, RBM6, RAF1, CFAP418-AS1, ZNF260, SCAP, PPM1M,
DNAH12, SIGLEC11, USP4, MIR4271, C3orf62, SNORD111, COG4, SNORD111B, RASSF1, ARHGEF3, GNAI2, SEMA3B, LSMEM2, STAB1, SPCS3, SPATA4, BSN-DT, BSN, CCDC71, LAMB2P1, KLHDC8B, CIMIP7, LAMB2, SF3B3, ARIH2,
UBA7, RHOA, CAMKV, TRAIP, ARIH2OS, ELP6, ZNF382, SLMAP, ZNF461, NT5DC2, UQCC5, ASB5, WDR17, DCP1A, PTPN23, AADAT, GPX1, FLNB, AGA, IHO1, RBM5, ZNF529, CSPG5, EIF1B, CDC73,
NEIL3, MIR1226, TRAK1, TRIM6, TRIM6-TRIM34, ABHD6, DNASE1L3, VEGFC, PRKAR2A, DOCK3, CACNA2D3, APRG1, GNAT1, SLC38A3, SEMA3F, NEK1, VRK3, SLC25A20, CLCN3, HPF1, SH3RF1, LOC100506122, KCTD6, ACOX2, MIR711,
COL7A1, LINC00290, FMN2, UCN2, PDHB, CBR4, ENTPD3, RPP14, ENTPD3-AS1, MOBP, RPL14, ZNF620, ZNF619, ZNF621, DHX30, NCKIPSD, MFAP3L, SLC26A6, TMEM89, MIR3938, FBXW12, NR3C2, PTH1R, MIR4751, ATF5,
MYL3, UQCRC1, NRADDP, NTM, CCDC12, LOC100506085, FAM107A, PXK, EIF1B-AS1, SLC25A38, PALLD, MIR26A1, VILL, IP6K2, RPSA, SNORA6, SNORA62, CELSR3, MIR4793, XIRP1, TTC21A, GORASP1, CX3CR1, CCR8, CAMP,
MIR4443, MGC45800, NEK10, TREX1, SMARCC1, FAM3D, CLDN24, CLDN22, ING2, LOC389247, CDKN2AIP, NUP62, GOLGA4, WDR48, NME6, SPINK8, NBEAL2, DCLK3, EPM2AIP1, SETD2, SLC22A13, SLC22A14, MYD88, OXSR1, ACAA1,
DLEC1, FCGR1CP, PLCD1, CSRNP1, PLXNB1, TMA7, CCDC51, ATRIP, MIR924HG, CDC25A, MACROD2, OSBPL10-AS1, PFKFB4, MYRIP, MAP4, ZNF589, MIR1305, RAB5A, EFHB, SGO1, PP2D1, TRANK1, TENM3, SLC4A7, MLH1,
SGO1-AS1, WWC2-AS2, CIBAR1P2, EOMES, MIR128-2, ULK4, LRRFIP2, DCTD, PDCD6IP, STT3B, KIF9, GPM6A, STAC, SHISA5, LRRC3B, CFAP20DC, KLHL18, IL4I1, KAT2B, AZI2, CMC1, ACVR2B-AS1, ACVR2B, CLASP2, SCN10A,
FBXL2, ERC2, ZNF860, OCM2, GADL1, UBP1, KIF9-AS1, ITGA9, XYLB, EXOG, TMPPE, CNOT10, PRSS42P, SUSD5, CRTAP, VENTXP7, GLB1, CCR4, CTNNB1, TRIM71, OSBPL10

Low copy number (377):
ZNF605, CNNM2, SEMA5A, SETMAR, CSMD2-AS1, ANKLE2, GOLGA3, CSMD2, SUMF1, SCAF8, C12orf43, FSHR, MCM6, DEFA4, MIR548AA2, MIR548D2, SLC47A1, MIEF2, SMCR8, FLII, LLGL1, ALKBH5, EVPLL, FPGT-TNNI3K, TBC1D28,
FBXW10, TVP23B, FOXO3B, ZNF286B, SACK1G, MIR33B, ATPAF2, SREBF1, SMCR5, TOM1L2, CLDN14, ALDH3A2, MED9, RASD1, RWDD4, TRAPPC11, SPTBN1, CASP3, PRIMPOL, LOC728175, RNF112, B9D1, MFAP4, MIR1180, MAPK7,
EPN2-IT1, SHMT1, TOP3A, FRG1, CFAP97, SLC5A10, TRIM16L, MXI1, DRG2, DRC3, VOPP1, CENPU, HELT, PIK3C2G, EPN2-AS1, KRT16P3, ANKRD37, LRP2BP, CFAP96, CCDC110, UFSP2, SNX25, SLC25A4, PRPSAP2, MYO15A,
KRT17P5, GID4, SLC47A2, AKAP10, MIR3945, LINC01093, LOC731424, SLED1, CHFR, RCAN1, ACSM2B, CDRT15L2, CCDC144CP, STAG1, KCNJ12, KCNJ18, PDLIM3, KCNE1, DHRS7B, CCDC144NL, HSP90AA4P, EPN2, FAM3C, STOX2, LGALS9B,
ULK2, MTRNR2L1, FLJ36000, FAM27E5, MIR650, DNAJC27-AS1, NATD1, GABRG3, LINC02693, RAI1, FLJ38576, CYP4V2, KLKB1, TLR3, TMEM11, USP35, ACSL1, TRIML2, MTNR1A, ZFP42, SPECC1, GDNF, SPATA32, MAP3K14-AS1, MAP3K14,
FMNL1, F11, F11-AS1, SDK1, PRLR, LINC00842, LOC339975, ALDH3A1, ZBTB46, BRIX1, DNAJC21, RAD1, PDE4B, NUP155, ABCC1, TRIML1, RANBP3L, SKP2, MIR580, LMBRD2, CAPSL, IL7R, TTC33, PTGER4, LOC100506548,
SNORD72, RPL37, EGFLAM-AS4, ANXA2R, LOC100132356, LOC153684, PAIP1, IRF2, LOC646719, AGXT2, TTC23L, SLC1A3, NADK2, RICTOR, MIR3650, LIFR, MROH2B, SELENOP, ENPP6, HMGCS1, CCL28, NIM1K, TMEM267, C5orf34, BASP1-AS1,
LOC648987, NNT, MAP2K3, DAB2, AGMO, AMACR, C1QTNF3, RXFP3, TARS1, MTMR12, OSMR, ZNF622, C5orf22, MIR4279, GOLPH3, UGT3A2, CPLANE1, CCDC152, BASP1, PRKAA1, ZBTB35, EGFLAM, WDR70, RIMOC1, FBXO4,
SORBS2, LOC340113, SUB1, IGLL5, SNORD123, SNHG18, TAS2R1, GHR, MRPS30, LOC100130744, OTULINL, FYB1, LOC401177, CARD6, REXO6P, NPR3, ZFR, CCT5, MARCHF6, CMBL, DROSHA, OXCT1, MTRR, FASTKD3, SLC6A18,
SPEF2, NIPBL, MIR4637, ANKH, LINC01020, ANKRD33B, UBE2QL1, MED10, LINC01018, IRX1, SLC6A19, FGF10, UGT3A1, GRAP, ROPN1L, OR2T10, CFAP90, OR2T11, OTULIN, C9, MIR4457, CLPTM1L, LINC02145, GSTM2, MIR4636,
SRD5A1, TENT4A, MIR4458, LINC01019, ATPSCKMT, DAP, PLCXD3, SLC6A3, MIR4278, NSUN2, MIR4635, C1QTNF3-AMACR, PURPL, ICE1, IRX2-DT, PRDM9, SDHAP3, DNAH5, LOC442132, SLC12A7, LOC100506688, NKD2, CDH6, HCN1, IRX2,
ST3GAL1, CDH9, MIR4458HG, PEMT, MRPL36, LSP1P3, SLC45A2, C6, CCZ1B, PMCHL1, LOC728613, LOC340107, ADAMTS16, LINC01012, DEFB109A, EXOC3-AS1, NDUFS6, MIR4277, LPCAT1, SLC9A3-OT1, EXOC3, MIR4456, SLC9A3, ZNF804B, IRX4,
ZNF850, PDZD2, PDCD6, AHRR, MIR4268, SLC4A3, STK11IP, ZNF567, TERT, ZNF790, CHPF, TMEM198, MIR3132, TTLL4, MIR3131, ASIC4, RNF25, SLC23A3, CYP27A1, STK36, WNT6, OBSL1, PRKAG3, WNT10A, CNOT9,
DNPEP, CTDSP1, MIR26B, VIL1, SLC11A1, GMPPA, FEV, ABCB6, CRYBA2, ZFAND2B, PLCD4, SPEG, RETREG2, LOC100129175, BCS1L, MIR375, IHH, CFAP65, CDK5R2, LINC00608, DES, ZNF142, INHA, USP37, MIR153-1,
GLB1L, RESP18, STK16, ANKZF1, PTPRN, ATG9A, TUBA4A, TUBA4B, DNAJB2, CDKN2A-AS1, C7, LOC649352, LRRC14B, ZNF790-AS1, CXCR1, NHEJ1, TMBIM1, CATIP, CXCR2, PLEKHG4B, ZNF345, AAMP, GPBAR1, PNKD, CNPPD1,
USP22, LOC285692
